SLC22A6
Homo sapiens, Harmonizome dataset Pathway Commons Protein-Protein Interactions

solute carrier family 22 (organic anion transporter), member 6. The protein encoded by this gene is involved in the sodium-dependent transport and excretion of organic anions, some of which are potentially toxic. The encoded protein is an integral membrane protein and may be localized to the basolateral membrane. Four transcript variants encoding four different isoforms have been found for this gene. [provided by RefSeq, Jul 2008] (NCBI Entrez Gene Database, 9356)

Link: http://www.ncbi.nlm.nih.gov/gene/9356
Set type: interacting protein
Association: protein-protein associations from low-throughput or high-throughput protein-protein interaction data
Measurement: association by data aggregation

Genes (2):
- APP (amyloid beta precursor protein)
- APPBP2 (amyloid beta precursor protein binding protein 2)
